# MP_ABNORMAL_NEURON_MORPHOLOGY

Organism: Mus musculus
Source: MSigDB 2026.2.Mm, Mammalian Phenotype Ontology

any structural anomaly of the cells of the nervous system that receive, conduct, and transmit impulses

Members (1578):
1600014C10Rik, 2310039L15Rik, Aadat, Aars1, Aatk, Abca2, Abca4, Abcb1a, Abcb5, Abcd2, Abi2, Abl1, Abl2, Acan, Acbd5, Acer3, Acp2, Actl6b, Acvrl1, Adam22, Adamts4, Adap1, Adcy3, Adcyap1, Adgrb1,
Adgrg1, Adgrg6, Adgrl3, Adgrv1, Adnp, Adrb2, Aff1, Afg3l2, Aga, Agpat3, Agrn, Agtpbp1, Ahi1, Aifm1, Aipl1, Akt3, Alcam, Alg10, Alg13, Alk, Alms1, Als2, Amigo1, Amigo2, Ank1,
Ank2, Ank3, Ankfy1, Anxa1, Anxa11, Ap1g1, Ap1s2, Ap3m2, Ap4b1, Ap5z1, Apaf1, Apc2, Apoe, App, Ar, Arcn1, Arf4, Arfgef1, Arfgef2, Arhgap11a, Arhgap32, Arhgap33, Arhgap44, Arhgef6, Arhgef9,
Arid1b, Arl2bp, Arl3, Arl6, Arsa, Arsg, Artn, Arx, Asah1, Ascl1, Asic3, Aspm, Asrgl1, Astn1, Atcay, Atf2, Atf5, Atf6, Atg5, Atl1, Atm, Atoh1, Atoh7, Atp13a2, Atp1a3,
Atp1b2, Atp2b1, Atp2b2, Atp6ap1, Atp6v0a1, Atp6v1b1, Atp7a, Atp7b, Atp8a2, Atp8b1, Atp9a, Atrn, Atxn1, Atxn2, Atxn3, Atxn7, Auts2, Avil, B3gnt2, B4galt2, B4gat1, Bace1, Barhl1, Barhl2, Basp1,
Bax, Bbs1, Bbs10, Bbs12, Bbs2, Bbs4, Bbs5, Bbs7, Bcar3, Bcas1, Bcl2, Bcl2l11, Bcl2l2, Bdnf, Bex3, Bhlhe22, Bhlhe23, Bicd2, Bloc1s2, Bmi1, Bmp4, Bmpr1b, Borcs5, Braf, Brd7,
Brinp1, Bsg, Bsn, Btbd9, C1qa, C1ql1, C1ql3, C1qtnf5, C3, C3ar1, Cabp4, Cachd1, Cacna1a, Cacna1d, Cacna1f, Cacna1g, Cacna2d2, Cacnb3, Cacnb4, Cacng2, Cacng8, Cadps, Cadps2, Calca, Calhm2,
Caln1, Camk1g, Camk2a, Camk4, Camsap1, Camsap2, Camsap3, Canx, Caprin1, Capza2, Carns1, Casp2, Casp3, Cav1, Cbln1, Cbs, Cc2d1a, Cc2d2a, Ccdc66, Ccdc88a, Cckar, Ccl2, Ccnd2, Ccr10, Ccr2,
Cct2, Cd36, Cd46, Cd47, Cd81, Cd86, Cdc14a, Cdh2, Cdh23, Cdk14, Cdk5, Cdk5r1, Cdkn1a, Cdkn1b, Cdkn2a, Cdkn2c, Cdkn2d, Cdnf, Celf2, Celsr1, Celsr3, Cend1, Cep250, Cep290, Cep55,
Cep63, Cep78, Cerkl, Cers1, Cers2, Cetn2, Cfap276, Cfap418, Cfh, Cga, Chat, Chchd10, Chchd2, Chd7, Chgb, Chl1, Chm, Chmp1a, Chmp2b, Chn1, Chn2, Chp1, Chrdl1, Chrna1, Chrna10,
Chrna4, Chrna7, Chrna9, Chrnb1, Chrne, Chrng, Chst14, Cib2, Clcc1, Clcf1, Clcn2, Clcn3, Clcn6, Clcn7, Cldn11, Cldn14, Cldn9, Clec16a, Clic5, Clip3, Cln3, Cln5, Cln8, Clock, Clp1,
Clptm1, Clrn1, Clstn1, Clstn2, Clta, Cltb, Cmah, Cmpk2, Cmtm5, Cmya5, Cnga1, Cnga2, Cnga3, Cngb1, Cngb3, Cnp, Cnr1, Cntf, Cntfr, Cntn1, Cntn2, Cntn6, Cntnap1, Cntnap2, Cntnap4,
Cobl, Col11a1, Col13a1, Col25a1, Col4a1, Colq, Coq8a, Coq9, Cox14, Cp, Cpap, Cpe, Cpeb2, Cpeb3, Cpeb4, Cpne6, Cpt1c, Crb1, Crbn, Crh, Crlf1, Crlf3, Crmp1, Crocc, Crppa,
Crtac1, Crx, Crybb2, Csf1, Csf1r, Csmd3, Cst3, Cstb, Ctcf, Ctf1, Ctnna1, Ctnna2, Ctnnb1, Ctsd, Ctsf, Cttnbp2, Cul3, Cux2, Cx3cr1, Cxcr4, Cyfip2, Cyp11a1, Cyp4v3, Cys1, Cyth1,
Dab1, Dab2ip, Dact1, Dag1, Dagla, Dbn1, Dbx1, Dcc, Dclk1, Dctn1, Dcx, Ddhd2, Dgcr8, Dgkb, Dgkg, Dhtkd1, Dipk1c, Disp1, Dlg3, Dlg4, Dlg5, Dlgap2, Dll1, Dlx1as, Dlx5,
Dlx6os1, Dmd, Dmrt3, Dmrta2, Dnajc11, Dnajc30, Dnajc5, Dnajc6, Dnm1, Dnm1l, Dnm2, Dnmt1, Dok7, Dpysl2, Dpysl3, Dpysl4, Dpysl5, Dram2, Draxin, Drd1, Drd2, Drgx, Dscam, Dscaml1, Dst,
Dtna, Dusp1, Dync1h1, Dync1li1, Dyrk1a, E2f1, Ebf2, Ebf3, Ece1, Ecel1, Ecpas, Edaradd, Edn3, Ednrb, Eef1a2, Efhd1, Efna2, Efna3, Efna5, Efnb1, Efnb2, Efnb3, Egflam, Egfr, Egln3,
Egr1, Egr2, Egr3, Ehmt1, Eif2b5, Eif4ebp2, Eif4h, Elavl4, Elfn1, Elmod3, Elovl4, Elp1, Elp2, Elp6, Eml1, Emx2, En1, Enah, Enho, Enkd1, Enpp2, Enpp6, Entpd3, Epb41l3, Epg5,
Epha4, Epha5, Epha7, Epha8, Ephb1, Ephb2, Ephb3, Epm2a, Epor, Eps15l1, Erbb2, Erbb3, Erbb4, Erbin, Erc2, Ercc1, Ercc6, Ercc8, Espn, Esr2, Etv1, Etv4, Evx1, Eya1, Fa2h,
Fam151b, Fam161a, Fasl, Fat3, Fbn1, Fbxo2, Fbxo45, Ferd3l, Fev, Fezf1, Fezf2, Ffar3, Fgd4, Fgf10, Fgf13, Fgf17, Fgf2, Fgf20, Fgf22, Fgf7, Fgfbp1, Fgfr1, Fgfr2, Fgfr3, Fig4,
Filip1, Fkbp8, Fkrp, Flt1, Fmo1, Fmr1, Folh1, Fos, Foxa2, Foxc1, Foxg1, Foxn4, Foxo6, Foxp2, Frmd5, Frmpd4, Frzb, Fscn1, Fscn2, Fshr, Fst, Ftsj1, Fuca1, Fus, Fuz,
Fyn, Fzd4, Gabbr1, Gabbr2, Gabra1, Gabra5, Gabrb2, Gabrb3, Gabrg2, Gad1, Gal, Gal3st1, Galc, Galt, Gan, Gap43, Garem2, Gars1, Gas1, Gas2, Gas7, Gata3, Gatad2b, Gbx1, Gbx2,
Gcm1, Gcm2, Gdap1, Gdf11, Gdf15, Gdf7, Gdi1, Gdnf, Gdpd5, Gfi1, Gfra1, Gfra2, Gfra3, Gh, Ghrhr, Gigyf1, Gigyf2, Git1, Gja10, Gjb1, Gjb6, Gjc2, Glb1, Gldn, Gli2,
Gli3, Glra1, Glrb, Gm2a, Gm30731, Gmppa, Gnat1, Gnat2, Gnb1, Gnb3, Gng8, Gngt1, Gnpat, Gnptab, Golga2, Gphn, Gpm6a, Gpm6b, Gpr143, Gpr158, Gpr34, Gpr37, Gpr37l1, Gpr75, Gpr88,
Gprasp2, Gprin3, Gpsm2, Gpt2, Gpx1, Gria1, Gria2, Grid1, Grid2, Grin2b, Grin2d, Grin3a, Grk1, Grm6, Grn, Grxcr1, Gsdme, Gsx1, Gsx2, Gt(ROSA)26Sor, Guca1a, Gucy1a1, Gucy2d, Gucy2e, H2bc21,
Hapln2, Hapln4, Hcar1, Hdac2, Helt, Hepacam, Herc1, Herc2, Hes1, Hes5, Hexa, Hexb, Heyl, Hfe, Hgf, Hgs, Hgsnat, Hhat, Hipk2, Hivep2, Hlx, Hmbs, Hmx3, Hnrnpa3, Hnrnpab,
Hnrnph2, Homer1, Hoxa2, Hoxb1, Hoxb13, Hoxc10, Hoxd1, Hpca, Hprt1, Hr, Hs2st1, Hsd17b4, Hsp90aa1, Hspa5, Hspd1, Hspg2, Htra2, Htt, Id2, Id4, Ids, Idua, Ift122, Ift56, Igf1,
Igf1r, Igf2bp1, Igfbp3, Ighmbp2, Igsf21, Igsf3, Igsf9, Ihh, Il33, Il6, Ildr1, Immt, Impg1, Impg2, Inka2, Inpp4a, Inpp5a, Insm1, Insyn1, Intu, Ip6k3, Iqcb1, Iqsec2, Ireb2, Irs2,
Irx5, Irx6, Isl1, Isl2, Islr2, Itgb8, Jade2, Jag1, Jag2, Jam2, Jam3, Kalrn, Kansl1, Kat6b, Katna1, Katnb1, Kcnb1, Kcnd2, Kcnd3, Kcne1, Kcnj10, Kcnj6, Kcnma1, Kcnq1, Kcnq4,
Kcnt1, Kcnv2, Kctd13, Kdm2a, Kdm5c, Kel, Khdrbs2, Kidins220, Kif14, Kif1a, Kif1b, Kif20b, Kif21a, Kif21b, Kif26a, Kif2a, Kif3b, Kif4, Kif5a, Kif5c, Kif7, Kirrel3, Kiss1r, Kit, Kl,
Klc1, Klc2, Klf7, Klhl17, Klk6, Klk8, Kmt2d, Kndc1, Ky, L1cam, L2hgdh, Lag3, Lama1, Lama2, Lama4, Lamb2, Lamc1, Lamc3, Lamp5, Lbx1, Lca5, Ldhb, Ldlr, Lemd2, Lep,
Lepr, Lgals1, Lgi1, Lgi3, Lgi4, Lgr4, Lhfpl4, Lhfpl5, Lhx3, Lhx5, Lhx6, Lhx8, Lif, Lifr, Litchi, Llgl1, Lmna, Lmnb1, Lmo7, Lmx1a, Lmx1b, Lnx1, Loxhd1, Lpcat1, Lpin1,
Lrat, Lrfn2, Lrfn3, Lrfn4, Lrp4, Lrp5, Lrp8, Lrpap1, Lrrc7, Lrrk2, Lrrn1, Lrrtm1, Lrrtm3, Lrsam1, Ltn1, Lynx1, Lyst, Lztfl1, Lzts1, Madd, Mag, Magi2, Magoh, Man2b1, Man2c1,
Manba, Manf, Maoa, Map1a, Map1b, Map2, Map3k1, Map3k12, Map6, Mapk8, Mapk8ip2, Mapk8ip3, Mapt, Marcks, Marveld1, Marveld2, Matr3, Mavs, Mbd1, Mbd4, Mbd5, Mboat7, Mbp, Mcf2, Mcoln3,
Mcph1, Mdga2, Mdm1, Mecp2, Mef2d, Megf10, Megf11, Megf8, Mertk, Mesp2, Met, Mettl14, Mettl23, Mettl3, Mfrp, Mfsd2a, Mfsd8, Mib1, Mical1, Micu1, Mid1, Mif, Minar2, Mir124a-1, Mir124a-1hg,
Mir199a-2, Mir425, Mir501, Mir582, Mir592, Mir96, Mirc35hg, Mitf, Mkln1, Mlc1, Mme, Mmp24, Mmp3, Mmp9, Mnx1, Morc2a, Mov10, Mpp4, Mpv17, Mpz, Mpzl2, Mrgprd, Mrpl3, Msi1, Msrb3,
Msx1, mt-Nd6, Mtcl1, Mtnr1a, Musk, Mvp, Mycbp2, Myd88, Myh10, Myo15a, Myo3a, Myo5a, Myo6, Myo7a, Myt1l, Naglu, Nap1l1, Napa, Nbea, Ncald, Ncam1, Nckipsd, Ncl, Ncoa1, Ncoa6,
Ncoa7, Nde1, Ndel1, Ndn, Ndp, Ndrg1, Ndufa1, Ndufs4, Nedd4, Nedd9, Nefh, Nefl, Nefm, Neil3, Nemf, Nenf, Nes, Neu1, Neurod1, Neurog2, Nexmif, Nf2, Nfasc, Nfe2l2, Nfia,
Nfib, Ngef, Ngf, Ngfr, Nhlh2, Nhlrc1, Nkx2-2, Nkx2-9, Nkx6-1, Nlgn2, Nmnat1, Nmnat2, Nog, Nos1, Nos2, Nos3, Notch1, Npas4, Npc1, Npc2, Npffr1, Nphp1, Nphp4, Nppc, Npr2,
Nptn, Npy1r, Npy2r, Nr1d1, Nr1h2, Nr2e1, Nr2e3, Nr2f1, Nr3c1, Nr4a2, Nr4a3, Nr5a1, Nrcam, Nrdc, Nrg1, Nrl, Nrn1, Nrp1, Nrp2, Nrtn, Nrxn3, Nsf, Nsmf, Ntf3, Ntf5,
Ntn1, Ntn3, Ntn5, Ntrk1, Ntrk2, Ntrk3, Numb, Nxnl1, Nxnl2, Oat, Ocm, Olfm1, Olig1, Olig2, Olig3, Opa1, Opa3, Ophn1, Opn1sw, Opn4, Optn, Or10a2, Or10a4, Or10a5, Or2b4,
Or8a1b, Otc, Otp, Otud7a, Otx2, P2ry2, Pacsin1, Pafah1b1, Pak2, Pak3, Pak4, Pank2, Pantr2, Panx1, Park7, Parl, Parp10, Pax2, Pax6, Pax8, Pcare, Pcdh15, Pcdh17, Pcdh9, Pcdha9,
Pclo, Pcmt1, Pcnt, Pdcd1, Pde4b, Pde6a, Pde6b, Pde6c, Pde6d, Pde6g, Pdgfrb, Pdyn, Pex1, Pex10, Pex11b, Pex13, Pex2, Pfdn5, Pfn2, Pgam5, Phf21b, Phgdh, Phox2a, Phox2b, Phyh,
Phyhipl, Pi4k2a, Pianp, Pik3r2, Pik3r4, Pikfyve, Pink1, Pitpna, Pitrm1, Pitx2, Pitx3, Pjvk, Pknox2, Pla2g6, Plaa, Plaur, Plcb1, Plec, Plp1, Plscr5, Plxna2, Plxna3, Plxna4, Plxnb2, Plxnc1,
Pmp22, Pnpla2, Pogz, Polb, Polg, Pomgnt1, Pomgnt2, Pomk, Pou1f1, Pou3f2, Pou3f4, Pou4f2, Pou4f3, Ppara, Ppargc1a, Ppfia3, Ppip5k2, Ppm1h, Ppm1l, Ppp1r9b, Ppt1, Pqbp1, Prcd, Prdm12, Prdm13,
Prdm8, Prex2, Prickle1, Prickle3, Prkab1, Prkcg, Prkcq, Prkd1, Prkn, Prmt8, Prnp, Prokr2, Prom1, Prop1, Prox1, Prpf40b, Prph, Prph2, Prps1, Prrt2, Prss12, Prss56, Prx, Psap, Psd2,
Psen1, Ptbp2, Ptch1, Pten, Ptf1a, Ptk7, Ptma, Ptpn13, Ptpn6, Ptpra, Ptprf, Ptprq, Ptprs, Ptprt, Pura, Pvalb, Pxdn, Pycr2, Qki, Rab10, Rab18, Rab28, Rab39b, Rab7, Ranbp1,
Rapsn, Rb1, Rbfox3, Rbl1, Rbl2, Rbp1, Rbp3, Rbp4, Rd3, Rdh12, Rdh13, Rdx, Reep1, Reep6, Reln, Rem2, Rer1, Rere, Rest, Ret, Retreg1, Rfx4, Rho, Rhoq, Rhot1,
Rlbp1, Rmdn3, Rnd3, Rnf112, Rnf13, Rnf19a, Rnf220, Robo1, Robo2, Robo3, Rock2, Rom1, Ror1, Rora, Rorb, Rp1, Rp1l1, Rp2, Rpe65, Rpgr, Rpgrip1, Rpl24, Rpl27a, Rps23rg1, Rps6ka3,
Rps6ka5, Rreb1, Rs1, Rtbdn, Rtn4, Rtn4r, Rufy3, Runx3, S1pr2, Sacs, Sag, Sall4, Samd7, Satb1, Sbf2, Scarb2, Scn1a, Scn1b, Scn8a, Scrib, Sctr, Scyl1, Sdccag8, Sdhd, Sema3a,
Sema3e, Sema3f, Sema4a, Sema4c, Sema5b, Sema6a, Sema7a, Septin7, Septin8, Serpinf1, Setd1a, Setx, Sez6, Sfrp2, Sgce, Sh2d3c, Sh3pxd2b, Sh3tc2, Shank1, Shank2, Shank3, Shc1, Shc2, Shh, Shtn1,
Sil1, Silc1, Sim1, Sirt1, Six1, Six6, Skor2, Slc12a2, Slc12a5, Slc12a6, Slc12a7, Slc16a3, Slc17a5, Slc17a6, Slc17a7, Slc17a8, Slc18a2, Slc18a3, Slc19a2, Slc19a3, Slc1a1, Slc1a2, Slc1a3, Slc1a4, Slc23a2,
Slc24a1, Slc25a12, Slc25a46, Slc26a4, Slc26a5, Slc30a3, Slc33a1, Slc39a8, Slc44a2, Slc4a3, Slc4a7, Slc5a7, Slc6a15, Slc6a3, Slc6a4, Slc6a5, Slc6a6, Slc6a8, Slc7a14, Slc7a8, Slc9a1, Slc9a5, Slc9a6, Slitrk2, Slitrk3,
Slitrk4, Slitrk5, Slitrk6, Slk, Smarca1, Smc3, Smn1, Smo, Smoc1, Smpd1, Smpd3, Smpx, Snap91, Snca, Sncg, Snph, Snta1, Sod1, Sod2, Sorbs2, Sorcs2, Sorl1, Sort1, Sox10, Sox11,
Sox2, Sp9, Sparcl1, Spart, Spast, Spata7, Spg11, Spg21, Spg7, Spock3, Spp1, Spr, Spry2, Sptan1, Sptbn2, Sptbn4, Sqstm1, Srcin1, Srgap2, Srgap3, Srrm3, Srrm4, Sstr1, Sstr2, Stac3,
Stam, Stambp, Stard9, Stau1, Stk38, Stk38l, Stmn2, Ston2, Stra6, Strada, Stub1, Stx1a, Stx1b, Stxbp1, Sumf1, Sun1, Supt16, Susd4, Svbp, Syde1, Syn1, Syn2, Syn3, Syne1, Syne2,
Syne4, Syngap1, Synj1, Synj2, Taco1, Tafa2, Tafa5, Tamalin, Tanc1, Taok1, Tardbp, Tbc1d24, Tbc1d7, Tbce, Tbr1, Tbx1, Tdo2, Tecr, Ten1, Tenm2, Tenm3, Tert, Tgfb2, Tgfb3, Th,
Thap1, Thoc2, Thrb, Tk2, Tlcd3b, Tlr2, Tlr3, Tlr4, Tlx2, Tlx3, Tmc1, Tmem106b, Tmem108, Tmem135, Tmem138, Tmem161b, Tmem175, Tmem176b, Tmem184b, Tmem43, Tmem45b, Tmem59, Tmem63b, Tmie, Tmprss3,
Tmtc4, Tnik, Tnr, Tomt, Top2b, Tor1a, Tph2, Tpp1, Tprn, Trak1, Trap1, Trappc9, Trib2, Trim2, Trim32, Trim71, Trim9, Trmt10a, Trp53, Trp53bp2, Trp73, Trpc2, Trpc3, Trpv4, Tsc2,
Tshr, Tspan7, Ttc8, Ttl, Ttll3, Ttll5, Tub, Tuba1a, Tubb2a, Tubb2b, Tubb3, Tubb4a, Tubgcp4, Tulp1, Tulp3, Twnk, Tyr, Tyrobp, Ubap1, Ubb, Ube3a, Ube3b, Ube4b, Uchl1, Uchl3,
Uchl5, Ufsp1, Ugt8a, Unc13a, Unc13b, Unc5a, Unc5c, Unc5d, Upf3b, Ush1c, Ush1g, Ush2a, Usp14, Usp22, Usp45, Usp53, Utp14b, Utrn, Vamp2, Vangl2, Vapb, Vax1, Vax2, Vcan, Vcp,
Vegfa, Vegfb, Vgf, Vim, Vit, Vldlr, Vmn1r49, Vmn2r1, Vps35, Vps54, Vrk2, Vrk3, Vsx1, Vsx2, Wasf1, Washc4, Wbp2, Wdfy3, Wdr11, Wdr45, Wdr62, Wdr81, Wfs1, Whrn, Wls,
Wnt4, Wwox, Xk, Xpo4, Yap1, Ythdf1, Ywhaz, Zbtb18, Zbtb20, Zc4h2, Zdhhc13, Zdhhc17, Zdhhc3, Zdhhc5, Zdhhc8, Zeb1, Zfp106, Zfp212, Zfp24, Zfp365, Zfp423, Zfp521, Zfp804a, Zfyve26, Zic2,
Zic5, Zranb1, Zswim6

Exact source: MP:0002882
